Organism: Mus musculus
Source: miEAA, GO Annotations indirect mature

microRNAs (9):
- mmu-miR-124-3p
- mmu-miR-15a-5p
- mmu-miR-1b-5p
- mmu-miR-466b-3p
- mmu-miR-466c-3p
- mmu-miR-466f-3p
- mmu-miR-466m-3p
- mmu-miR-466o-3p
- mmu-miR-466p-3p

microRNA set: copper ion homeostasis (GO:0055070)
